Organism: Homo sapiens
Source: Harmonizome dataset Pathway Commons Protein-Protein Interactions
Set type: interacting protein
Association: protein-protein associations from low-throughput or high-throughput protein-protein interaction data
Measurement: association by data aggregation

Genes (242):
RPL26, RPL13A, NDUFS1, TERF1, LMNA, HSPA9, HNRNPU, FMR1, NOC2L, RPL13, SNRPD3, HNRNPC, SRSF4, SCAF1, ALYREF, NCAPG, SLC25A4, DHX33, RPS3, HNRNPF, H2AC7, TRRAP, SNRNP70, DDB1, MAGOH,
GTPBP2, MYBBP1A, SRSF6, ATP1A1, MYO1B, RPS9, SON, ACADS, MSH6, NAT10, ARF3, ZC3H13, FYTTD1, DDX17, IMMT, PARP1, RPS6, TINF2, SRRM1, RPL7, NOTCH3, RBSN, KRT9, MYO1C, WRN,
PLRG1, SUB1, H1-2, SUN2, SF3A1, SF3B3, RPL8, RNPS1, SHOC2, TCF7L2, DDX39B, IMPA1, ARF1, PRPF19, SF3B2, NPLOC4, RFC1, YTHDC1, H3-4, CWC22, CTNNA1, SFMBT1, POT1, RAB13, NUP93,
CPT1A, TUBA1B, RPS27L, KRT14, EIF4A3, ZNF300, SLC25A10, ERH, ATAD3A, TRIM23, SLC2A1, LRPPRC, BCLAF1, HADHA, INTS6, RHOT1, RPL17, XRCC6, RPS24, BCAS2, SRSF12, DDX39A, CHTOP, SRSF1, SMPD4,
RBM22, DDX3X, TRIM28, DDX41, ZC3H11A, AQR, TMEM33, DHX15, SCD, ZC3H14, AFG3L2, SMARCA1, SLC27A4, H4C6, ALPI, RPL7A, AKAP8, TCERG1, POLG, SNRPB, RPL21, TECR, ALB, RPL10, EFTUD2,
AHCY, RBM39, PRP4K, KIF1C, HLTF, NUMA1, GPD2, HNRNPD, PMM1, RPL19, H2BC7, SNRNP200, UBC, DOCK8, CTNNB1, UBA52, ZNF148, STT3A, PRPF8, ZBED4, SEC61A1, INTS3, PGAP1, NUP205, RBM8A,
L3MBTL3, DHCR7, SRRM2, CLASP1, NUCLEOLIN, RPL6, SSBP1, AGPAT5, RALY, SLC25A6, TFRC, SRSF9, SRSF3, ACIN1, CASC3, XAB2, TRA2A, HNRNPH1, ENOX2, CRNKL1, CWC15, KRT1, RPL15, SRSF8, KDM1A,
TNXB, HSPA1B, CDC5L, RPS11, RPL28, MSH2, MAGOHB, DDX21, TRA2B, AHCTF1, SNRNP40, DHX8, ATP2A2, MYO6, NOLC1, HNRNPM, KAT2A, RB1, XRCC5, MATR3, HSPA5, EEF1A1, HELLS, ADGRF5, ILF2,
RHOT2, SRSF10, SF3B1, HNRNPH2, SLC25A3, YBX3, CDC40, RPS8, VIM, PPIE, PNN, H2AC1, NUP98, THRAP3, E2F3, RPL3, RPL4, RPL18, RPL26L1, PRMT1, PGAM5, ITGB1, PYM1, SNW1, SLC16A3,
RPL24, ILF3, CEBPZ, INTS5, SAP18, LBR, SP1, HSPA6, DHX9, PRKDC, YBX1, SRSF2, SRSF7, GPAM, PCLO, SLC25A5, KRT16

Gene list: CCDC9
coiled-coil domain containing 9.  (NCBI Entrez Gene Database, 26093)
Link: http://www.ncbi.nlm.nih.gov/gene/26093
